# endosome to plasma membrane protein transport

Organism: Candida dubliniensis CD36
Source: Gene Ontology annotations
Aspect: biological process
Evidence codes: IEA electronic annotation

The directed movement of proteins from the endosome to the plasma membrane in transport vesicles.

Genes annotated directly: acts upstream of or within, IEA (5):
- APL2 (Apl2p)
- APL4 (Apl4p)
- APM1 (Apm1p)
- CD36_30650 (uncharacterized protein)
- GGA2 (phosphatidylinositol 4-phosphate-binding protein)

Identifier: GO:0099638
Parent terms: is a intracellular protein transport; is a endocytic recycling; is a establishment of protein localization to plasma membrane; is a protein localization to plasma membrane
